Cell type: Gaba cells, Brain
Species: Homo sapiens
Database: singleCellBase
Papers: Neuronal impact of patient-specific aberrant NRXN1alpha splicing
Tissue: Brain

Markers, PMID 31784728 (4):
- SLC32A1 (solute carrier family 32 member 1)
- GAD67
- GABRA2 (gamma-aminobutyric acid type A receptor subunit alpha2)
- GAD2 (glutamate decarboxylase 2)
